# Hey1 (hairy/enhancer-of-split related with YRPW motif 1) (part 4 of 4)

Organism: Mus musculus
Source: TFLink, small- and large-scale evidence

Targets, continued:
Sft2d1, Sft2d2, Sfxn1, Sfxn2, Sfxn3, Sfxn4, Sfxn5, Sgcb, Sgcd, Sgce, Sgf29, Sgip1, Sgk1, Sgk3, Sgms1, Sgms2, Sgo1, Sgo2b, Sgpl1, Sgpp2, Sgsh, Sgsm1, Sgsm2, Sgsm3, Sgta,
Sgtb, Sh2b1, Sh2b2, Sh2b3, Sh2d3c, Sh2d4a, Sh2d5, Sh3bgrl2, Sh3bgrl3, Sh3bp1, Sh3bp2, Sh3bp4, Sh3bp5, Sh3bp5l, Sh3d19, Sh3gl1, Sh3gl2, Sh3gl3, Sh3glb1, Sh3glb2, Sh3kbp1, Sh3pxd2b, Sh3rf1, Sh3rf3, Sh3tc1,
Sh3yl1, Shank1, Shank2, Shank3, Sharpin, Shb, Shc1, Shc2, Shc3, Shc4, Shcbp1, Shcbp1l, Shd, She, Shf, Shfl, Shisa2, Shisa3, Shisa4, Shisa5, Shisa6, Shisa7, Shisal1, Shisal2a, Shkbp1,
Shld1, Shld2, Shmt1, Shoc2, Shox2, Shpk, Shprh, Shq1, Shroom1, Shroom2, Shroom3, Siae, Siah1a, Siah1b, Sidt1, Sidt2, Sigirr, Sigmar1, Sik1, Sik2, Sik3, Sike1, Sil1, Sim1, Simc1,
Sin3a, Sin3b, Sinhcaf, Sipa1, Sipa1l1, Sipa1l3, Sir2l1, Siral2, Sirpa, Sirt1, Sirt2, Sirt3, Sirt4, Sirt6, Sirt7, Siva1, Six1, Six2, Six3, Six4, Six5, Six6, Ska2, Ska3, Skap1,
Skap2, Ski, Skic2, Skic3, Skic8, Skida1, Skil, Skor1, Skp1, Skp2, Slain1, Slain2, Slbp, Slc10a3, Slc10a4, Slc10a4-ps, Slc10a7, Slc11a1, Slc11a2, Slc12a2, Slc12a4, Slc12a5, Slc12a6, Slc12a7, Slc12a8,
Slc12a9, Slc13a2, Slc13a3, Slc13a4, Slc13a5, Slc15a1, Slc15a4, Slc16a1, Slc16a10, Slc16a11, Slc16a13, Slc16a2, Slc16a3, Slc16a5, Slc16a6, Slc16a9, Slc17a5, Slc17a6, Slc17a9, Slc18a1, Slc18a2, Slc18a3, Slc18b1, Slc19a1, Slc19a2,
Slc19a3, Slc1a1, Slc1a2, Slc1a3, Slc1a4, Slc1a5, Slc1a6, Slc1a7, Slc20a1, Slc20a2, Slc22a20, Slc22a21, Slc22a23, Slc22a4, Slc22a5, Slc22a7, Slc23a2, Slc23a4, Slc24a2, Slc24a3, Slc24a4, Slc25a1, Slc25a10, Slc25a11, Slc25a12,
Slc25a13, Slc25a14, Slc25a16, Slc25a17, Slc25a19, Slc25a20, Slc25a21, Slc25a22, Slc25a23, Slc25a24, Slc25a25, Slc25a26, Slc25a27, Slc25a28, Slc25a29, Slc25a3, Slc25a30, Slc25a31, Slc25a32, Slc25a33, Slc25a34, Slc25a35, Slc25a36, Slc25a38, Slc25a39,
Slc25a4, Slc25a40, Slc25a42, Slc25a43, Slc25a45, Slc25a46, Slc25a5, Slc25a51, Slc25a53, Slc26a11, Slc26a2, Slc26a5, Slc26a6, Slc27a2, Slc27a3, Slc27a4, Slc29a1, Slc29a2, Slc29a4, Slc2a1, Slc2a13, Slc2a3, Slc2a4, Slc2a5, Slc2a6,
Slc2a8, Slc30a1, Slc30a10, Slc30a2, Slc30a3, Slc30a4, Slc30a5, Slc30a6, Slc30a7, Slc30a9, Slc31a1, Slc31a2, Slc33a1, Slc33a2, Slc34a2, Slc35a1, Slc35a2, Slc35a3, Slc35a4, Slc35a5, Slc35b1, Slc35b2, Slc35b3, Slc35b4, Slc35c1,
Slc35d1, Slc35d2, Slc35d3, Slc35e1, Slc35e2, Slc35e3, Slc35f3, Slc35f4, Slc35f5, Slc35f6, Slc35g1, Slc35g2, Slc35h1, Slc36a1, Slc36a4, Slc37a1, Slc37a2, Slc37a3, Slc38a1, Slc38a10, Slc38a12, Slc38a2, Slc38a3, Slc38a6, Slc38a7,
Slc38a8, Slc38a9, Slc39a1, Slc39a10, Slc39a11, Slc39a13, Slc39a14, Slc39a3, Slc39a6, Slc39a7, Slc39a8, Slc39a9, Slc3a2, Slc40a1, Slc41a1, Slc41a2, Slc41a3, Slc43a1, Slc43a2, Slc43a3, Slc44a1, Slc44a2, Slc44a3, Slc44a4, Slc45a1,
Slc45a3, Slc45a4, Slc46a1, Slc46a3, Slc47a1, Slc47a2, Slc48a1, Slc49a3, Slc4a11, Slc4a2, Slc4a3, Slc4a5, Slc4a7, Slc4a8, Slc50a1, Slc52a2, Slc52a3, Slc5a1, Slc5a11, Slc5a3, Slc5a4a, Slc5a5, Slc5a6, Slc60a1, Slc60a2a,
Slc60a2b, Slc60a2c, Slc61a1, Slc66a1, Slc66a2, Slc67a2, Slc68a1, Slc68a2, Slc6a1, Slc6a12, Slc6a15, Slc6a16, Slc6a17, Slc6a19, Slc6a2, Slc6a20a, Slc6a21, Slc6a3, Slc6a4, Slc6a5, Slc6a6, Slc6a7, Slc6a8, Slc6a9, Slc72a1,
Slc75a1, Slc7a1, Slc7a10, Slc7a14, Slc7a2, Slc7a3, Slc7a4, Slc7a5, Slc7a6, Slc7a6os, Slc7a7, Slc7a8, Slc8a2, Slc8b1, Slc9a1, Slc9a2, Slc9a3, Slc9a5, Slc9a6, Slc9a7, Slc9a8, Slc9b1, Slc9b2, Slc9d1, Slco2a1,
Slco3a1, Slco4a1, Slco4c1, Slco5a1, Slf1, Slf2, Slirp, Slit1, Slit2, Slit3, Slitrk2, Slitrk4, Slitrk5, Slk, Slmap, Slpi, Sltm, Slu7, Slx1b, Slx4, Slx4ip, Slx9, Smad1, Smad2, Smad3,
Smad4, Smad5, Smad6, Smad7, Smad9, Smagp, Smap1, Smap2, Smarca4, Smarca5, Smarcad1, Smarcal1, Smarcb1, Smarcc1, Smarcc2, Smarcd1, Smarcd2, Smarcd3, Smarce1, Smc1a, Smc2, Smc3, Smc5, Smc6, Smchd1,
Smcr8, Smdt1, Smg1, Smg5, Smg6, Smg7, Smg8, Smg9, Smim1, Smim10l1, Smim10l2a, Smim11, Smim12, Smim13, Smim14, Smim18, Smim19, Smim22, Smim24, Smim26, Smim29, Smim40, Smim5, Smim7, Smim8,
Smn1, Smndc1, Smo, Smoc1, Smoc2, Smox, Smpd1, Smpd2, Smpd3, Smpd4, Smpd5, Sms, Smtn, Smu1, Smurf1, Smurf2, Smyd2, Smyd3, Smyd4, Smyd5, Snai1, Snai2, Snai3, Snap23, Snap29,
Snap47, Snap91, Snapc1, Snapc2, Snapc3, Snapc4, Snapc5, Snapin, Snca, Sncaip, Sncb, Snd1, Sned1, Snf8, Snhg11, Snhg16, Snip1, Snn, Snrk, Snrnp200, Snrnp25, Snrnp27, Snrnp35, Snrnp40, Snrnp48,
Snrnp70, Snrpa, Snrpa1, Snrpb, Snrpb2, Snrpc, Snrpd1, Snrpd3, Snrpe, Snrpg, Snrpn, Snta1, Sntb1, Sntb2, Sntg1, Sntg2, Snu13, Snupn, Snurf, Snw1, Snx1, Snx10, Snx11, Snx12, Snx13,
Snx14, Snx15, Snx17, Snx18, Snx19, Snx2, Snx21, Snx24, Snx25, Snx27, Snx29, Snx3, Snx30, Snx32, Snx4, Snx5, Snx6, Snx7, Snx8, Snx9, Soat1, Sobp, Socs1, Socs2, Socs3,
Socs4, Socs5, Socs6, Socs7, Sod1, Sod2, Sohlh2, Son, Sorbs2, Sorcs1, Sorcs2, Sorcs3, Sorl1, Sort1, Sos1, Sos2, Sowahc, Sox11, Sox12, Sox13, Sox14, Sox15, Sox17, Sox21, Sox30,
Sox5, Sox6, Sox7, Sox8, Sp1, Sp2, Sp3, Sp4, Sp5, Sp6, Sp9, Spa17, Spaca1, Spaca6, Spaca7b, Spaca9, Spag1, Spag16, Spag4, Spag5, Spag6, Spag7, Spag9, Sparc, Spart,
Spast, Spata1, Spata13, Spata17, Spata18, Spata2, Spata20, Spata24, Spata2l, Spata3, Spata31d1e, Spata31e2, Spata32, Spata33, Spata6, Spata6l, Spata7, Spats1, Spats2, Spats2l, Spc24, Spc25, Spcs1, Spcs2, Spcs3,
Spdef, Spdl1, Spdya, Spdye4b, Specc1, Spef1, Spef1l, Speg, Spesp1, Spg11, Spg21, Spg7, Sphk1, Sphk2, Spi1, Spic, Spice1, Spidr, Spin1, Spin2c, Spin4, Spindoc, Spink10, Spink2, Spint1,
Spint2, Spire2, Spmip7, Spmip8, Spns1, Spns2, Spo11, Spock1, Spock2, Spock3, Spon1, Spop, Spout1, Spp1, Sppl2b, Sppl3, Spr, Spred1, Spred2, Spred3, Spring1, Sprn, Sprtn, Spry1, Spry2,
Spry4, Spryd3, Spryd4, Spryd7, Spsb1, Spsb2, Spsb3, Spsb4, Sptan1, Sptb, Sptbn1, Sptbn4, Sptlc1, Sptlc2, Sptssa, Spty2d1, Sqle, Sqor, Sqstm1, Sra1, Src, Srcap, Srcin1, Srd5a1, Srd5a3,
Srebf1, Srebf2, Srek1ip1, Srf, Srfbp1, Srgap1, Srgap2, Srgap3, Sri, Srl, Srm, Srms, Srp14, Srp19, Srp68, Srp72, Srp9, Srpk1, Srpk2, Srpra, Srpx, Srr, Srrd, Srrm1, Srrm2,
Srrm3, Srrm4, Srrt, Srsf1, Srsf10, Srsf11, Srsf12, Srsf2, Srsf3, Srsf4, Srsf5, Srsf6, Srsf9, Srxn1, Ss18, Ss18l1, Ss18l2, Ssb, Ssbp1, Ssbp2, Ssbp3, Ssbp4, Ssc4d, Ssh1, Ssh2,
Ssmem1, Ssna1, Sspn, Sspo, Ssr1, Ssr2, Ssr3, Ssr4, Ssrp1, Sst, Sstr2, Sstr3, Ssu2, Ssu72, Ssx2ip, St13, St14, St3gal2, St3gal3, St3gal4, St3gal5, St3gal6, St6gal1, St6gal2, St6galnac3,
St6galnac4, St6galnac6, St7, St7l, St8sia1, St8sia2, St8sia3, St8sia4, St8sia5, St8sia6, Stac, Stac2, Stag1, Stag2, Stag3, Stam, Stam2, Stambpl1, Stap2, Stard13, Stard3, Stard3nl, Stard4, Stard5, Stard6,
Stard7, Stard8, Stard9, Stat3, Stat5a, Stat5b, Stat6, Stau1, Stau2, Stbd1, Stc2, Steap1, Steap2, Steap3, Steap4, Stil, Stim1, Stim2, Stimate, Stip1, Stk10, Stk11, Stk16, Stk17b, Stk24,
Stk25, Stk26, Stk3, Stk31, Stk32a, Stk32b, Stk32c, Stk33, Stk35, Stk38, Stk38l, Stk39, Stk4, Stk40, Stkld1, Stmn1, Stmn2, Stn1, Stom, Stoml1, Stoml2, Ston1, Stox1, Stox2, Stpg1,
Stpg2, Stpg4, Stra6, Stra8, Strada, Stradb, Strap, Strbp, Strip1, Strip2, Strn3, Strn4, Stt3a, Stt3b, Stum, Stx11, Stx12, Stx16, Stx17, Stx18, Stx1a, Stx2, Stx3, Stx4a, Stx5a,
Stx6, Stx7, Stx8, Stxbp1, Stxbp2, Stxbp3, Stxbp4, Stxbp5, Stxbp5l, Stxbp6, Styx, Styxl1, Sub1, Sucla2, Suclg1, Suco, Suds3, Sufu, Sugct, Sugp1, Sugp2, Sugt1, Sulf1, Sulf2, Sult2b1,
Sult4a1, Sumf1, Sumf2, Sumo1, Sumo2, Sumo3, Sun1, Sun2, Sun3, Suox, Supt16, Supt20, Supt3, Supt4a, Supt5, Supt6, Supv3l1, Surf1, Surf2, Surf4, Surf6, Susd1, Susd2, Susd3, Susd4,
Susd5, Susd6, Suv39h1, Suv39h2, Suz12, Sv2a, Sv2b, Sv2c, Svbp, Svil, Svop, Swap70, Swi5, Swt1, Syap1, Sybu, Syce1, Syce1l, Syce2, Sycp2, Sycp2l, Sycp3, Syde1, Syde2, Syf2,
Syk, Sympk, Syn1, Syn2, Syn3, Syna, Sync, Syncrip, Syndig1, Syndig1l, Syne1, Syne2, Syne3, Syne4, Syngap1, Syngr1, Syngr2, Syngr3, Syngr4, Synj1, Synj2, Synm, Synpo, Synpo2, Synpr,
Synrg, Syp, Sypl1, Sypl2, Sys1, Syt1, Syt10, Syt11, Syt12, Syt13, Syt14, Syt15, Syt16, Syt2, Syt3, Syt5, Syt6, Syt7, Syt9, Syvn1, Szrd1, Szt2, T, Tab1, Tab2,
Tab3, Tac1, Tacc1, Tacc3, Taco1, Tacr2, Tada1, Tada2a, Tada2b, Tada3, Taf1, Taf10, Taf11, Taf12, Taf13, Taf15, Taf1a, Taf1b, Taf1c, Taf1d, Taf3, Taf4, Taf4b, Taf5, Taf5l,
Taf6, Taf6l, Taf7, Taf7l, Taf8, Taf9, Tafa3, Tafa4, Tafa5, Tagln2, Tagln3, Tal1, Tal2, Taldo1, Tamalin, Tamm41, Tanc1, Tanc2, Tango2, Tank, Taok1, Taok2, Taok3, Tap1, Tap2,
Tapbp, Tapt1, Tarbp1, Tarbp2, Tardbp, Tars1, Tars2, Tas1r1, Tasor, Tasor2, Tasp1, Tatdn1, Tatdn2, Tatdn3, Tax1bp1, Tax1bp3, Taz, Tbata, Tbc1d1, Tbc1d10a, Tbc1d10b, Tbc1d10c, Tbc1d12, Tbc1d13, Tbc1d14,
Tbc1d15, Tbc1d16, Tbc1d17, Tbc1d19, Tbc1d2, Tbc1d20, Tbc1d22a, Tbc1d22b, Tbc1d23, Tbc1d24, Tbc1d25, Tbc1d2b, Tbc1d31, Tbc1d32, Tbc1d4, Tbc1d5, Tbc1d7, Tbc1d8, Tbc1d8b, Tbc1d9, Tbc1d9b, Tbca, Tbcb, Tbcc, Tbccd1,
Tbcd, Tbcel, Tbck, Tbk1, Tbkbp1, Tbl1x, Tbl1xr1, Tbl2, Tbl3, Tbp, Tbpl1, Tbrg1, Tbrg4, Tbx1, Tbx15, Tbx18, Tbx2, Tbx20, Tbx21, Tbx3, Tbx4, Tc2n, Tcaf1, Tcaim, Tcam1,
Tcea1, Tcea2, Tcea3, Tceal3, Tceal5, Tceal8, Tceal9, Tceanc, Tceanc2, Tcerg1, Tcerg1l, Tcf12, Tcf19, Tcf24, Tcf25, Tcf3, Tcf4, Tcf7, Tcf7l2, Tcfl5, Tchp, Tcim, Tcirg1, Tcl1, Tcn2,
Tcof1, Tcp1, Tcp11, Tcp11l1, Tcp11l2, Tcta, Tcte2, Tctn1, Tctn3, Tdg, Tdh, Tdp1, Tdp2, Tdrd1, Tdrd12, Tdrd3, Tdrd5, Tdrd6, Tdrd7, Tdrd9, Tdrkh, Tdrp, Tead2, Tec, Tecpr1,
Tecpr2, Tecr, Tedc1, Tedc2, Teddm2, Tef, Tefm, Tekt2, Telo2, Ten1, Tenm1, Tenm2, Tenm3, Tenm4, Tent2, Tent4a, Tent4b, Tent5a, Tent5b, Tent5c, Tent5d, Tepsin, Terb1, Terb2, Terf2,
Terf2ip, Tert, Tes, Tesk1, Tesk2, Tesmin, Tet1, Tet2, Tet3, Tex10, Tex11, Tex12, Tex14, Tex15, Tex19.1, Tex2, Tex22, Tex26, Tex261, Tex264, Tex30, Tex46, Tex54, Tex9, Tfam,
Tfap2c, Tfap4, Tfb1m, Tfb2m, Tfcp2, Tfcp2l1, Tfdp1, Tfdp2, Tfe3, Tfeb, Tfg, Tfip11, Tfpi, Tfpt, Tfr2, Tfrc, Tgfa, Tgfb1, Tgfb3, Tgfbi, Tgfbr1, Tgfbr3, Tgfbr3l, Tgfbrap1, Tgif1,
Tgif2, Tgm1, Tgm2, Tgm3, Tgs1, Tha1, Thada, Thap11, Thap12, Thap2, Thap3, Thap4, Thap7, Thbd, Thbs1, Thbs3, Thbs4, Them4, Them6, Them7, Themis2, Thg1l, Thnsl1, Thnsl2, Thoc1,
Thoc2, Thoc2l, Thoc3, Thoc6, Thoc7, Thop1, Thpo, Thra, Thrap3, Thrb, Thsd1, Thsd4, Thsd7a, Thsd7b, Thtpa, Thumpd1, Thumpd3, Thy1, Thyn1, Tia1, Tial1, Ticam1, Ticam2, Ticrr, Tifa,
Tigar, Tigd2, Tigd3, Tigd5, Timcc, Timeless, Timm10, Timm10b, Timm17a, Timm17b, Timm21, Timm22, Timm23, Timm29, Timm44, Timm50, Timm8a1, Timm8b, Timm9, Timmdc1, Timp1, Timp2, Timp3, Timp4, Tinagl1,
Tinf2, Tiparp, Tiprl, Tirap, Tjap1, Tjp1, Tjp2, Tjp3, Tk1, Tk2, Tkt, Tlcd1, Tlcd2, Tlcd3a, Tlcd4, Tlcd5, Tle1, Tle2, Tle3, Tle4, Tle5, Tle6, Tlk1, Tlk2, Tll2,
Tln1, Tln2, Tlnrd1, Tlr2, Tlx2, Tm2d1, Tm2d2, Tm2d3, Tm4sf5, Tm6sf1, Tm6sf2, Tm7sf2, Tm7sf3, Tm9sf1, Tm9sf2, Tm9sf3, Tm9sf4, Tm9sf5, Tma16, Tma7, Tmbim1, Tmbim4, Tmbim6, Tmc5, Tmc6,
Tmc7, Tmc8, Tmcc1, Tmcc2, Tmcc3, Tmco1, Tmco4, Tmco6, Tmed1, Tmed10, Tmed2, Tmed3, Tmed4, Tmed5, Tmed6, Tmed7, Tmed8, Tmed9, Tmeff1, Tmeff2, Tmem101, Tmem106a, Tmem106b, Tmem106c, Tmem107,
Tmem108, Tmem109, Tmem11, Tmem115, Tmem116, Tmem117, Tmem119, Tmem120a, Tmem120b, Tmem121, Tmem121b, Tmem123, Tmem125, Tmem126a, Tmem126b, Tmem127, Tmem128, Tmem129, Tmem130, Tmem131, Tmem131l, Tmem132a, Tmem132d, Tmem132e, Tmem135,
Tmem138, Tmem139, Tmem141, Tmem143, Tmem144, Tmem145, Tmem147, Tmem14a, Tmem14c, Tmem150a, Tmem150c, Tmem151a, Tmem154, Tmem161a, Tmem161b, Tmem164, Tmem165, Tmem167, Tmem167b, Tmem168, Tmem169, Tmem170, Tmem170b, Tmem171, Tmem175,
Tmem177, Tmem178, Tmem178b, Tmem179, Tmem179b, Tmem18, Tmem181a, Tmem183a, Tmem184a, Tmem184b, Tmem185a, Tmem185b, Tmem19, Tmem191, Tmem192, Tmem196, Tmem198, Tmem198b, Tmem200b, Tmem200c, Tmem201, Tmem203, Tmem205, Tmem208, Tmem209,
Tmem214, Tmem216, Tmem217, Tmem218, Tmem219, Tmem220, Tmem222, Tmem223, Tmem229a, Tmem229b, Tmem230, Tmem231, Tmem234, Tmem235, Tmem237, Tmem240, Tmem243, Tmem245, Tmem248, Tmem25, Tmem255b, Tmem256, Tmem259, Tmem26, Tmem260,
Tmem263, Tmem266, Tmem267, Tmem268, Tmem270, Tmem271rt, Tmem275, Tmem33, Tmem35b, Tmem37, Tmem38a, Tmem38b, Tmem39a, Tmem39b, Tmem40, Tmem41a, Tmem41b, Tmem42, Tmem43, Tmem44, Tmem45a, Tmem45b, Tmem47, Tmem50a, Tmem50b,
Tmem51, Tmem52, Tmem53, Tmem54, Tmem59, Tmem59l, Tmem60, Tmem62, Tmem63a, Tmem63b, Tmem63c, Tmem64, Tmem65, Tmem67, Tmem68, Tmem74b, Tmem79, Tmem80, Tmem82, Tmem86a, Tmem87a, Tmem87b, Tmem8b, Tmem9, Tmem91,
Tmem94, Tmem97, Tmem98, Tmem9b, Tmf1, Tmie, Tmod2, Tmod3, Tmod4, Tmpo, Tmppe, Tmprss12, Tmprss13, Tmprss9, Tmsb10, Tmsb4x, Tmt1a, Tmtc1, Tmtc2, Tmtc3, Tmtc4, Tmub1, Tmx1, Tmx2, Tmx3,
Tmx4, Tnc, Tnfaip1, Tnfaip2, Tnfaip3, Tnfaip6, Tnfaip8, Tnfaip8l1, Tnfaip8l3, Tnfrsf11a, Tnfrsf12a, Tnfrsf13c, Tnfrsf19, Tnfrsf1a, Tnfrsf1b, Tnfrsf22, Tnfrsf23, Tnfrsf25, Tnfrsf8, Tnfrsf9, Tnfsf11, Tnfsf12, Tnfsf13, Tnfsf9, Tnfsfm13,
Tnik, Tnip1, Tnip2, Tnk1, Tnk2, Tnks, Tnks2, Tnni1, Tnni3, Tnnt1, Tnnt3, Tnpo1, Tnpo2, Tnpo3, Tnrc18, Tnrc6b, Tnrc6c, Tns1, Tns3, Tob1, Tob2, Toe1, Togaram1, Tollip, Tom1,
Tom1l1, Tom1l2, Tomm20, Tomm20l, Tomm22, Tomm40, Tomm5, Tomm6, Tomm7, Tomm70a, Top1, Top1mt, Top2a, Top2b, Top3a, Top3b, Top6bl, Topaz1, Topbp1, Topors, Tor1a, Tor1aip1, Tor1aip2, Tor1b, Tor2a,
Tor3a, Tor4a, Tox, Tox2, Tox3, Tox4, Tpbg, Tpbgl, Tpcn1, Tpcn2, Tpd52, Tpd52l1, Tpd52l2, Tpgs1, Tpgs2, Tph1, Tph2, Tpi1, Tpk1, Tpm1, Tpm2, Tpm3, Tpm4, Tpmt, Tpp2,
Tppp, Tppp3, Tpr, Tpra1, Tprg1l, Tprkb, Tprn, Tpsg1, Tpst1, Tpst2, Tpt1, Tra2a, Tra2b, Trabd, Trabd2b, Tradd, Traf1, Traf2, Traf3, Traf3ip2, Traf4, Traf5, Traf6, Traf7, Trafd1,
Traip, Trak2, Tram1, Tram2, Trank1, Trap1, Trappc1, Trappc10, Trappc11, Trappc12, Trappc13, Trappc14, Trappc2, Trappc2b, Trappc2l, Trappc3, Trappc4, Trappc6a, Trappc6b, Trappc8, Trappc9, Trbv31, Trdmt1, Trex1, Trex2,
Trf, Trh, Trhde, Triap1, Trib1, Trib2, Trib3, Trim11, Trim13, Trim14, Trim15, Trim16, Trim17, Trim2, Trim23, Trim24, Trim26, Trim27, Trim28, Trim29, Trim3, Trim32, Trim36, Trim37, Trim39,
Trim41, Trim44, Trim45, Trim46, Trim50, Trim56, Trim58, Trim59, Trim6, Trim62, Trim63, Trim66, Trim67, Trim68, Trim7, Trim71, Trim9, Triml2, Trio, Triobp, Trip10, Trip12, Trip13, Trip4, Trip6,
Triqk, Trit1, Trmo, Trmt1, Trmt10a, Trmt10c, Trmt11, Trmt112, Trmt13, Trmt1l, Trmt2a, Trmt2b, Trmt44, Trmt5, Trmt6, Trmt61a, Trmt9b, Trmu, Trnau1ap, Trnp1, Trnt1, Tro, Troap, Trp53, Trp53bp1,
Trp53bp2, Trp53i11, Trp53i13, Trp53inp1, Trp53inp2, Trp53rka, Trp53rkb, Trpa1, Trpc4, Trpc4ap, Trpc6, Trpc7, Trpm1, Trpm2, Trpm3, Trpm4, Trpm5, Trpm6, Trpm7, Trpm8, Trps1, Trpt1, Trpv2, Trpv3, Trpv4,
Trrap, Trub1, Trub2, Tsacc, Tsc1, Tsc2, Tsc22d1, Tsc22d2, Tsc22d4, Tsen15, Tsen2, Tsen34, Tsen54, Tsfm, Tsg101, Tsga10, Tsga10ip, Tshr, Tshz2, Tshz3, Tsku, Tsn, Tsnax, Tsnaxip1, Tspan11,
Tspan12, Tspan15, Tspan17, Tspan18, Tspan2, Tspan3, Tspan31, Tspan32, Tspan33, Tspan4, Tspan5, Tspan7, Tspan9, Tspear, Tspo, Tspoap1, Tspyl1, Tspyl2, Tspyl5, Tsr1, Tsr2, Tsr3, Tssc4, Tssk3, Tssk6,
Tst, Tstd1, Tstd2, Tstd3, Ttbk1, Ttbk2, Ttc1, Ttc13, Ttc14, Ttc16, Ttc19, Ttc21a, Ttc21b, Ttc22, Ttc27, Ttc28, Ttc3, Ttc33, Ttc34, Ttc38, Ttc39a, Ttc39b, Ttc39c, Ttc39d, Ttc4,
Ttc41, Ttc5, Ttc7, Ttc7b, Ttc8, Ttc9, Ttc9b, Ttc9c, Ttf1, Ttf2, Tti1, Tti2, Ttk, Ttl, Ttll1, Ttll10, Ttll11, Ttll12, Ttll13, Ttll4, Ttll5, Ttll7, Ttll8, Ttpa, Ttpal,
Ttyh1, Ttyh2, Ttyh3, Tub, Tuba1a, Tuba1b, Tuba1c, Tuba3a, Tuba4a, Tuba8, Tubb2a, Tubb2b, Tubb3, Tubb4b, Tubb5, Tubb6, Tubd1, Tube1, Tubg1, Tubg2, Tubgcp2, Tubgcp3, Tubgcp4, Tubgcp5, Tubgcp6,
Tuft1, Tulp1, Tulp2, Tulp3, Tulp4, Tunar, Tusc1, Tusc2, Tusc3, Tut1, Tut4, Tut7, Tvp23a, Tvp23b, Twf2, Twist1, Twnk, Twsg1, Txlna, Txlnb, Txlng, Txn1, Txn2, Txndc11, Txndc15,
Txndc16, Txndc17, Txndc5, Txndc9, Txnip, Txnl1, Txnl4a, Txnl4b, Txnrd1, Txnrd2, Txnrd3, Tyms, Tyro3, Tyw1, Tyw3, Tyw5, Tzmp1, U2af1, U2af1l4, U2af2, U2surp, Uaca, Uap1, Uap1l1, Uba1,
Uba2, Uba5, Uba52, Uba6, Uba7, Ubac1, Ubac2, Ubald1, Ubald2, Ubap1, Ubap2, Ubap2l, Ubash3a, Ubash3b, Ubb, Ubc, Ube2a, Ube2b, Ube2c, Ube2d1, Ube2d2a, Ube2d3, Ube2e1, Ube2e2, Ube2e3,
Ube2f, Ube2g1, Ube2g2, Ube2h, Ube2i, Ube2j1, Ube2j2, Ube2k, Ube2l6, Ube2m, Ube2n, Ube2o, Ube2q1, Ube2q2, Ube2ql1, Ube2r2, Ube2s, Ube2t, Ube2v1, Ube2v2, Ube2w, Ube2z, Ube3a, Ube3b, Ube3c,
Ube3d, Ube4a, Ube4b, Ubfd1, Ubiad1, Ubl3, Ubl4a, Ubl5, Ubl7, Ublcp1, Ubn1, Ubn2, Ubox5, Ubp1, Ubqln1, Ubqln2, Ubqln4, Ubr1, Ubr3, Ubr4, Ubr5, Ubr7, Ubtd1, Ubtd2, Ubxn1,
Ubxn10, Ubxn11, Ubxn2a, Ubxn2b, Ubxn4, Ubxn6, Ubxn7, Ubxn8, Uchl1, Uchl3, Uchl5, Uck1, Uck2, Uckl1, Ucn, Ucp1, Ucp2, Uevld, Ufd1, Ufl1, Ufm1, Ufsp1, Ufsp2, Ugcg, Ugdh,
Uggt1, Uggt2, Ugp2, Ugt8a, Uhmk1, Uhrf1, Uhrf2, Uimc1, Ulbp1, Ulk1, Ulk2, Ulk3, Ulk4, Umad1, Unc119, Unc119b, Unc13a, Unc13b, Unc13c, Unc13d, Unc45a, Unc45b, Unc50, Unc5a, Unc5b,
Unc5c, Unc5cl, Unc5d, Unc79, Unc80, Unc93b1, Ung, Unk, Unkl, Upb1, Upf1, Upf3a, Upk3bl, Upp1, Upp2, Uqcc1, Uqcc2, Uqcc4, Uqcc5, Uqcc6, Uqcr10, Uqcrb, Uqcrc1, Uqcrc2, Uqcrfs1,
Uqcrh, Uqcrq, Urah, Urb1, Urb2, Urgcp, Uri1, Uros, Usb1, Use1, Usf1, Usf2, Usf3, Ush1c, Ush1g, Uso1, Usp1, Usp10, Usp11, Usp12, Usp13, Usp14, Usp15, Usp16, Usp18,
Usp19, Usp2, Usp20, Usp21, Usp22, Usp24, Usp25, Usp27x, Usp28, Usp29, Usp3, Usp30, Usp31, Usp32, Usp33, Usp34, Usp35, Usp36, Usp37, Usp38, Usp39, Usp4, Usp40, Usp42, Usp43,
Usp44, Usp45, Usp46, Usp47, Usp48, Usp49, Usp5, Usp53, Usp6nl, Usp8, Usp9x, Uspl1, Ust, Utf1, Utp11, Utp14a, Utp14b, Utp15, Utp18, Utp20, Utp23, Utp25, Utp3, Utp4, Uvrag,
Uvssa, Uxs1, Uxt, Vac14, Vamp1, Vamp2, Vamp3, Vamp4, Vamp8, Vangl1, Vangl2, Vapa, Vapb, Vars1, Vars2, Vash1, Vash2, Vasp, Vat1, Vat1l, Vav1, Vav3, Vax1, Vax2, Vcan,
Vcf1, Vcf2, Vcl, Vcp, Vcpip1, Vcpkmt, Vdac1, Vdac2, Vdac3, Vdr, Vegfa, Vegfb, Vegfc, Veph1, Vezf1, Vezt, Vgf, Vgll2, Vgll3, Vgll4, Vhl, Vill, Vim, Vip, Vipas39,
Vipr1, Vipr2, Virma, Vkorc1, Vkorc1l1, Vldlr, Vma12, Vma21, Vma22, Vmac, Vmn1r4, Vmp1, Vopp1, Vpreb1a, Vpreb3, Vps11, Vps13a, Vps13b, Vps13c, Vps13d, Vps16, Vps18, Vps25, Vps26a, Vps26b,
Vps26c, Vps28, Vps29, Vps33a, Vps33b, Vps35, Vps35l, Vps36, Vps37a, Vps37b, Vps37c, Vps37d, Vps41, Vps45, Vps4a, Vps4b, Vps50, Vps51, Vps52, Vps53, Vps54, Vps72, Vps8, Vps9d1, Vrk1,
Vrk2, Vrk3, Vrtn, Vsig10, Vsir, Vsnl1, Vstm2a, Vstm2b, Vstm4, Vstm5, Vsx2, Vta1, Vti1a, Vti1b, Vwa1, Vwa2, Vwa3a, Vwa3b, Vwa5b2, Vwa7, Vwa8, Vwc2, Vwc2l, Vwf, Wac,
Wapl, Wars1, Wars2, Wasf1, Wasf2, Washc1, Washc2, Washc3, Washc4, Washc5, Wasl, Wbp1, Wbp11, Wbp1l, Wbp2, Wbp2nl, Wbp4, Wdfy1, Wdfy2, Wdfy3, Wdhd1, Wdpcp, Wdr1, Wdr11, Wdr12,
Wdr13, Wdr17, Wdr18, Wdr25, Wdr26, Wdr27, Wdr3, Wdr31, Wdr33, Wdr35, Wdr36, Wdr37, Wdr38, Wdr4, Wdr41, Wdr43, Wdr44, Wdr45, Wdr45b, Wdr46, Wdr47, Wdr48, Wdr5, Wdr53, Wdr54,
Wdr55, Wdr59, Wdr5b, Wdr6, Wdr62, Wdr7, Wdr70, Wdr72, Wdr73, Wdr74, Wdr75, Wdr76, Wdr77, Wdr81, Wdr83, Wdr83os, Wdr86, Wdr89, Wdr90, Wdr91, Wdr93, Wdsub1, Wdtc1, Wee1, Wfdc2,
Wfdc3, Wfikkn2, Wfs1, Whr1, Whrn, Wif1, Wipf1, Wipf2, Wipf3, Wipi1, Wipi2, Wiz, Wls, Wnk2, Wnk4, Wnt1, Wnt10a, Wnt11, Wnt16, Wnt2b, Wnt3, Wnt3a, Wnt4, Wnt5a, Wnt5b,
Wnt6, Wnt7a, Wnt7b, Wnt8a, Wnt9a, Wnt9b, Wrap53, Wrap73, Wrn, Wrnip1, Wsb1, Wsb2, Wscd1, Wscd2, Wtap, Wtip, Wwc1, Wwc2, Wwox, Wwp1, Wwp2, Wwtr1, Xaf1, Xbp1, Xiap,
Xk, Xkr4, Xkr5, Xkr6, Xkr8, Xndc1, Xntrpc, Xpa, Xpc, Xpnpep1, Xpnpep3, Xpo1, Xpo4, Xpo5, Xpo6, Xpo7, Xpot, Xpr1, Xrcc1, Xrcc2, Xrcc3, Xrcc4, Xrcc5, Xrcc6, Xrn1,
Xrn2, Xrra1, Xtbd1, Xxylt1, Xylt1, Xylt2, Yae1d1, Yaf2, Yap1, Yars1, Yars2, Ybx1, Ybx2, Yeats4, Yes1, Yif1a, Yif1b, Yipf2, Yipf3, Yipf4, Yipf5, Yipf6, Yjefn3, Yju2, Yju2b,
Ykt6, Ylpm1, Yme1l1, Yod1, Ypel1, Ypel2, Ypel3, Ypel4, Ypel5, Yrdc, Ythdc1, Ythdf1, Ythdf2, Ythdf3, Ywhab, Ywhae, Ywhag, Ywhah, Ywhaq, Ywhaz, Yy1, Yy2, Zan, Zap70, Zar1,
Zbbx, Zbed3, Zbed4, Zbed6, Zbtb1, Zbtb10, Zbtb11, Zbtb12, Zbtb14, Zbtb16, Zbtb17, Zbtb18, Zbtb2, Zbtb20, Zbtb21, Zbtb22, Zbtb24, Zbtb25, Zbtb26, Zbtb32, Zbtb33, Zbtb34, Zbtb35, Zbtb37, Zbtb38,
Zbtb39, Zbtb4, Zbtb40, Zbtb41, Zbtb42, Zbtb43, Zbtb44, Zbtb45, Zbtb46, Zbtb47, Zbtb48, Zbtb49, Zbtb5, Zbtb6, Zbtb7a, Zbtb7b, Zbtb7c, Zbtb8a, Zbtb8b, Zbtb8os, Zbtb9, Zc2hc1a, Zc2hc1c, Zc3h10, Zc3h11a,
Zc3h12a, Zc3h12b, Zc3h12c, Zc3h12d, Zc3h14, Zc3h15, Zc3h18, Zc3h3, Zc3h4, Zc3h6, Zc3h7a, Zc3h8, Zc3hav1, Zc3hc1, Zcchc10, Zcchc12, Zcchc14, Zcchc17, Zcchc18, Zcchc2, Zcchc24, Zcchc4, Zcchc7, Zcchc8, Zcchc9,
Zcrb1, Zcwpw1, Zdbf2, Zdhhc12, Zdhhc13, Zdhhc14, Zdhhc15, Zdhhc16, Zdhhc17, Zdhhc18, Zdhhc19, Zdhhc2, Zdhhc20, Zdhhc21, Zdhhc23, Zdhhc24, Zdhhc3, Zdhhc4, Zdhhc5, Zdhhc6, Zdhhc7, Zdhhc8, Zdhhc9, Zeb1, Zeb2,
Zer1, Zfand1, Zfand2a, Zfand2b, Zfand3, Zfand4, Zfand5, Zfas1, Zfat, Zfc3h1, Zfhx2, Zfhx3, Zfp1, Zfp1003, Zfp1006, Zfp1007, Zfp101, Zfp105, Zfp106, Zfp109, Zfp11, Zfp110, Zfp113, Zfp114, Zfp119a,
Zfp119b, Zfp12, Zfp120, Zfp128, Zfp13, Zfp141, Zfp142, Zfp143, Zfp146, Zfp148, Zfp157, Zfp160, Zfp169, Zfp174, Zfp180, Zfp182, Zfp184, Zfp185, Zfp189, Zfp2, Zfp202, Zfp207, Zfp213, Zfp217, Zfp219,
Zfp229, Zfp235, Zfp236, Zfp239, Zfp24, Zfp248, Zfp251, Zfp26, Zfp263, Zfp266, Zfp27, Zfp276, Zfp277, Zfp28, Zfp280b, Zfp280c, Zfp280d, Zfp281, Zfp282, Zfp286, Zfp287, Zfp292, Zfp296, Zfp3, Zfp318,
Zfp319, Zfp322a, Zfp324, Zfp326, Zfp329, Zfp334, Zfp335, Zfp341, Zfp346, Zfp35, Zfp354a, Zfp354b, Zfp354c, Zfp358, Zfp36, Zfp362, Zfp365, Zfp367, Zfp369, Zfp36l1, Zfp36l2, Zfp37, Zfp382, Zfp384, Zfp385a,
Zfp385b, Zfp386, Zfp39, Zfp395, Zfp397, Zfp398, Zfp40, Zfp407, Zfp408, Zfp41, Zfp410, Zfp414, Zfp420, Zfp422, Zfp423, Zfp426, Zfp438, Zfp442, Zfp444, Zfp446, Zfp449, Zfp451, Zfp46, Zfp462, Zfp467,
Zfp473, Zfp493, Zfp507, Zfp51, Zfp511, Zfp512, Zfp512b, Zfp513, Zfp516, Zfp518a, Zfp518b, Zfp521, Zfp523, Zfp524, Zfp526, Zfp532, Zfp534, Zfp536, Zfp54, Zfp551, Zfp553, Zfp558, Zfp560, Zfp563, Zfp568,
Zfp57, Zfp574, Zfp579, Zfp58, Zfp580, Zfp583, Zfp593, Zfp595, Zfp597, Zfp598, Zfp599, Zfp60, Zfp605, Zfp606, Zfp608, Zfp609, Zfp61, Zfp612, Zfp617, Zfp618, Zfp619, Zfp62, Zfp622, Zfp623, Zfp628,
Zfp629, Zfp637, Zfp638, Zfp639, Zfp64, Zfp641, Zfp644, Zfp646, Zfp652, Zfp653, Zfp655, Zfp661, Zfp664, Zfp667, Zfp668, Zfp672, Zfp68, Zfp687, Zfp688, Zfp689, Zfp69, Zfp691, Zfp692, Zfp696, Zfp697,
Zfp7, Zfp703, Zfp704, Zfp706, Zfp707, Zfp709, Zfp710, Zfp712, Zfp715, Zfp719, Zfp729a, Zfp74, Zfp740, Zfp746, Zfp747, Zfp747l1, Zfp748, Zfp750, Zfp760, Zfp763, Zfp768, Zfp770, Zfp771, Zfp777, Zfp784,
Zfp786, Zfp787, Zfp788, Zfp790, Zfp791, Zfp800, Zfp804a, Zfp804b, Zfp810, Zfp819, Zfp82, Zfp820, Zfp821, Zfp825, Zfp827, Zfp830, Zfp839, Zfp846, Zfp850, Zfp853, Zfp865, Zfp866, Zfp868, Zfp87, Zfp871,
Zfp874b, Zfp882, Zfp9, Zfp90, Zfp92, Zfp93, Zfp936, Zfp938, Zfp94, Zfp940, Zfp942, Zfp943, Zfp945, Zfp946, Zfp947, Zfp948, Zfp949, Zfp950, Zfp956, Zfp958, Zfp959, Zfp960, Zfp961, Zfp963, Zfp971,
Zfp975, Zfp976, Zfp988, Zfp994, Zfp998, Zfpl1, Zfpm1, Zfpm2, Zfr, Zfr2, Zfx, Zfyve1, Zfyve16, Zfyve19, Zfyve21, Zfyve26, Zfyve27, Zfyve28, Zfyve9, Zglp1, Zgpat, Zgrf1, Zhx1, Zhx2, Zhx3,
Zic1, Zic3, Zic4, Zic5, Zim1, Zkscan1, Zkscan17, Zkscan2, Zkscan3, Zkscan5, Zkscan6, Zkscan8, Zmat1, Zmat2, Zmat3, Zmat4, Zmat5, Zmiz1, Zmiz2, Zmym1, Zmym2, Zmym3, Zmym4, Zmym5, Zmym6,
Zmynd10, Zmynd11, Zmynd12, Zmynd15, Zmynd19, Zmynd8, Znfx1, Zng1, Znhit1, Znhit2, Znhit3, Znhit6, Znrd2, Znrf1, Znrf2, Znrf3, Znrf4, Zp3, Zpbp2, Zpr1, Zranb1, Zranb2, Zranb3, Zrsr2, Zrsr2-ps1,
Zscan10, Zscan12, Zscan2, Zscan20, Zscan21, Zscan22, Zscan25, Zscan26, Zscan29, Zswim1, Zswim3, Zswim4, Zswim5, Zswim6, Zswim7, Zswim8, Zswim9, Zw10, Zwilch, Zwint, Zxdc, Zyg11a, Zyg11b, Zzef1, Zzz3
